Organism: Dictyostelium discoideum
Source: Gene Ontology annotations
Aspect: biological process
Evidence codes: IBA biological aspect of ancestor

Genes annotated directly: involved in, IBA (7):
- DDB_G0271100 (hypothetical protein)
- DDB_G0271832 (hypothetical protein)
- DDB_G0276783 (hypothetical protein)
- DDB_G0280251 (hypothetical protein)
- DDB_G0291310 (hypothetical protein)
- DDB_G0292692 (hypothetical protein)
- exosc10 (3'-5' exonuclease)

GO term: TRAMP-dependent tRNA surveillance pathway
A nuclear tRNA surveillance pathway, dependent on the TRAMP exosome adaptor and the nuclear exosome.
Identifier: GO:0071038
Parent terms: is a nuclear RNA surveillance; is a tRNA surveillance
